[acyl-carrier-protein] S-acetyltransferase activity
Macaca mulatta, Gene Ontology annotations

Catalysis of the reaction: acetyl-CoA + [acyl-carrier protein] = CoA + acetyl-[acyl-carrier protein].

Identifier: GO:0004313
Synonyms: [acyl-carrier protein] S-acetyltransferase activity; ACP S-acetyltransferase activity
Parent terms: is a S-acetyltransferase activity
Aspect: molecular function
Evidence codes: IEA electronic annotation

Genes annotated directly (1):
- FASN (fatty acid synthase): enables, IEA
